Organism: Drosophila melanogaster
Source: Alliance of Genome Resources curated wild-type expression

Genes expressed here (2):
- neur (neuralized): (third instar larval stage, in situ reporter) PMID:8674417
- smid (smallminded): (adult stage, in situ reporter) PMID:8788252

Structure: campaniform sensillum of dorsal radius Sc25
Campaniform sensillum belonging to a more dispersed group of cells, distal to the Sc4d cells, on the dorsal side of the proximal radius of the adult wing. These cells belong to two distinct fields. The first has seven elliptical sensilla with low profile and with a socket (type 6), distributed in a round patch, with each sensillum between 2.5-3.0 micrometers in length (d.Rad.B). The second has around 17 circular sensilla, with low profile and without socket (type 4), with each sensillum between 2.5-3.5 micrometers in diameter (d.Rad.C).
Identifier: FBbt:00004345
Synonyms: d.Rad.B + d.Rad.C; sensillum campaniformium of dorsal radius Sc25
Parent terms: is a campaniform sensillum of proximal dorsal radius
